Organism: Homo sapiens
Source: MSigDB 2026.2.Hs, GO cellular component

Members (235):
ABI3BP, ACAN, ADAMTSL3, ADAMTSL4, ADAMTSL5, ADIPOQ, AEBP1, AMBN, AMELX, AMELY, ANOS1, ASPN, BCAN, BGLAP, BGN, BMPER, BSPH1, CCDC80, CCN1, CCN2, CCN3, CCN4, CCN5, CCN6, CDCP2,
CHAD, CHADL, CILP, CILP2, COCH, COL10A1, COL11A1, COL11A2, COL12A1, COL14A1, COL16A1, COL18A1, COL1A1, COL1A2, COL20A1, COL21A1, COL22A1, COL24A1, COL26A1, COL27A1, COL2A1, COL3A1, COL5A1, COL5A2, COL5A3,
COL6A1, COL6A2, COL6A3, COL8A1, COL8A2, COL9A1, COL9A2, COL9A3, COMP, CRELD1, CRELD2, CRIM1, CRISPLD2, CTHRC1, DCN, DMBT1, DMP1, DPT, DSPP, ECM1, ECM2, EDIL3, EFEMP1, EFEMP2, EGFLAM,
ELN, ELSPBP1, EMID1, EMILIN1, EMILIN2, EMILIN3, EPYC, EYS, FBLN1, FBLN2, FBLN5, FBLN7, FBN1, FBN2, FBN3, FGA, FGB, FGG, FGL1, FGL2, FMOD, FN1, FNDC1, FNDC7, FNDC8,
GAS6, GLDN, HAPLN1, HAPLN2, HAPLN3, HAPLN4, HMCN1, HMCN2, HSPG2, IBSP, IGFALS, IGFBP1, IGFBP2, IGFBP3, IGFBP4, IGFBP5, IGFBP6, IGFBP7, IGFBPL1, IGSF10, IMPG1, IMPG2, KAZALD1, KCP, KERA,
LGI1, LGI2, LGI3, LGI4, LOX, LOXL1, LOXL2, LOXL3, LOXL4, LRG1, LTBP1, LTBP2, LTBP3, LTBP4, LUM, MATN1, MATN2, MATN3, MATN4, MEPE, MFAP1, MFAP2, MFAP3, MFAP4, MFAP5,
MFGE8, MGP, MMRN1, MMRN2, MXRA5, NCAN, NDNF, NELL2, NYX, OGN, OIT3, OMD, OPTC, OTOG, OTOL1, PCOLCE, PCOLCE2, PODN, PODNL1, POMZP3, POSTN, PRELP, PXDN, PXDNL, RELN,
RSPO1, RSPO2, RSPO3, RSPO4, SBSPON, SLIT1, SLIT2, SLIT3, SMOC1, SMOC2, SNED1, SPARC, SPARCL1, SPOCK1, SPOCK2, SPOCK3, SPON1, SPON2, SPP1, SRPX, SRPX2, SVEP1, TECTA, TECTB, TGFBI,
THBS1, THBS2, THBS3, THBS4, THSD4, TINAG, TINAGL1, TNC, TNFAIP6, TNN, TNR, TNXA, TNXB, TSKU, TSPEAR, VCAN, VIT, VTN, VWA1, VWA2, VWA3A, VWA3B, VWA5A, VWA5B1, VWA5B2,
VWA7, VWC2, VWCE, VWDE, VWF, ZP1, ZP2, ZP3, ZP4, ZPLD1

Gene list: GOCC_INTERSTITIAL_MATRIX
interstitial matrix
Exact source: GO:0005614
